# protein-FAD linkage

Organism: Saccharomyces cerevisiae S288C
Source: Gene Ontology annotations
Aspect: biological process
Evidence codes: IMP mutant phenotype

The formation of a linkage between a protein amino acid and flavin-adenine dinucleotide (FAD).

Genes annotated directly (1):
- SDH5 (succinate dehydrogenase assembly factor SDH5): involved in, IMP PMID:19628817

Identifier: GO:0018293
Parent terms: is a protein modification process
